Organism: Homo sapiens
Source: Enrichr library Rummagene signatures
Set type: gene sets mined from supplementary tables of open-access papers
Resource: https://rummagene.com/

Labelled up (28):
- ADIPOQ (adiponectin, C1Q and collagen domain containing)
- ANGPTL7 (angiopoietin like 7)
- ANXA9 (annexin A9)
- BMP5 (bone morphogenetic protein 5)
- CCN2 (cellular communication network factor 2)
- CLEC4E (C-type lectin domain family 4 member E)
- CRELD1 (CRELD disulfide isomerase 1)
- CTSK (cathepsin K)
- FAM20C (FAM20C golgi associated secretory pathway kinase)
- ITIH5 (inter-alpha-trypsin inhibitor heavy chain 5)
- LEP (leptin)
- LGI1 (leucine rich glioma inactivated 1)
- NELL2 (neural EGFL like 2)
- NRG4 (neuregulin 4)
- P3H2 (prolyl 3-hydroxylase 2)
- PCSK6 (proprotein convertase subtilisin/kexin type 6)
- PDGFD (platelet derived growth factor D)
- SEMA3C (semaphorin 3C)
- SFTPC (surfactant protein C)
- SLIT2 (slit guidance ligand 2)
- TCHHL1 (trichohyalin like 1)
- TGFB2 (transforming growth factor beta 2)
- TGM1 (transglutaminase 1)
- TGM2 (transglutaminase 2)
- THBS3 (thrombospondin 3)
- TIMP3 (TIMP metallopeptidase inhibitor 3)
- TIMP4 (TIMP metallopeptidase inhibitor 4)
- VEGFD (vascular endothelial growth factor D)

Gene set: PMC9301135-DataSheet1.xlsx-up Matrisome Genes TF pert-Unnamed 9
Study: PMC9301135
